Organism: Homo sapiens
Source: Enrichr library Rummagene transcription factors
Set type: gene sets mined from supplementary tables of open-access papers
Resource: https://rummagene.com/

Genes (201):
ABCA1, ABCB4, ACKR3, ADORA2A, AGPAT5, AMPD3, ANK2, ANKRD33B, ANKRD44, ANKRD55, ANXA4, ANXA6, APBB1IP, APOBEC3B, APOBEC3D, APOBEC3F, APOBEC3G, APOBEC3H, ARHGAP15, ATF7IP2, ATOX1, ATXN1L, BANP, BCL2A1, BCL2L11,
BCL6, BCOR, BICDL1, BLK, BTG1, CASR, CCND2, CCR6, CD37, CD83, CDK5R1, CEBPA, CELF2, CLIC5, CLSTN1, CRYBG1, CXCL13, CXCR4, CXCR5, CYTH1, CYTH4, DOCK4, DRC10, DTX1, DUSP10,
DUSP4, EMID1, ENPP6, EPCAM, ERRFI1, ETS1, ETV6, EZH2, FCRL3, FCRL5, FNBP1, FNDC3B, GAB2, GAB4, GALNT2, GATD3, GLCCI1, GMPR, GPBP1, GPR132, GPR137B, GPR25, GPR68, GRHPR, GSN,
GTF2I, HBS1L, HERPUD2, HIVEP1, HLA-DRA, HOXC6, ICA1, IER5, IFNGR2, IKZF1, IKZF3, IL4I1, IL6, ILDR1, INAVA, INPP5F, IRF2, IRF2BPL, ITGB6, KCMF1, KIAA0040, KLHL6, LAPTM5, LCP1, LIME1,
LIMS1, MAP3K8, MAP4K4, MARF1, MAST3, MCM3, MFHAS1, MGAT5B, MOB1A, MSI2, NABP1, NAIF1, NCOR2, NID1, NLRP3, NR3C1, NR5A2, ORAI2, PAG1, PAPOLG, PAQR8, PCYT1A, PIK3R5, PLCG2, POU2F2,
PPCDC, PPM1N, PPP1R15B, PREX1, PRKCH, PTEN, PTK2B, PTPN1, PTPRC, RAB27A, RAB5IF, RAB8B, RALGAPA2, RAPGEF6, RASA3, RGS1, RHOH, RMI2, RPRD1B, RSPH1, RUNX3, RYR1, S1PR2, SEC61B, SEL1L3,
SELPLG, SEPTIN9, SHQ1, SIPA1L3, SLAMF1, SLAMF6, SLC1A3, SLC25A19, SLC9A8, SMAP2, SOCS3, SORL1, SOX9, SP4, SPSB1, SREBF1, SSH2, ST6GAL1, STAT4, SULT1C2, TAGAP, TBC1D5, TCF3, TERB2, TLK1,
TLR1, TMSB4X, TNFAIP3, TNFRSF8, TNRC18, TPD52, TPK1, TRAF3IP3, TRANK1, TRIM37, UACA, UBE2J1, ULBP1, ULBP2, ULBP3, VPS37C, WDR81, XCR1, XPO1, XYLT1, ZBTB32, ZC3H12D, ZCWPW1, ZDHHC14, ZHX2,
ZMIZ1

Gene set: PMC8298514-41467 2021 24813 MOESM22 ESM.xlsx-RELA H3K27ac-SYMBOL RELA
Study: PMC8298514
